septin cytoskeleton
Mus musculus, Gene Ontology annotations

The part of the cytoskeleton (the internal framework of a cell) composed of septins and associated proteins. Includes septin cytoskeleton-associated complexes.

Identifier: GO:0032156
Parent terms: is a cytoskeleton
Child terms with annotated genes: septin ring (13); septin complex (13); septin filament array (1); septin collar (1); postsynaptic septin cytoskeleton (1)
Aspect: cellular component
Evidence codes: IDA direct assay

Genes annotated directly (3):
- Mapkapk5 (MAP kinase-activated protein kinase 5): located in, IDA PMID:22508986
- Mapk6 (mitogen-activated protein kinase 6): located in, IDA PMID:22508986
- Septin7 (septin 7): located in, IDA PMID:22508986

Further genes annotated to more specific terms (12):
- Septin12 (septin 12)
- Septin2 (septin 2)
- Septin4 (septin 4)
- Septin1 (septin 1)
- Septin5 (septin 5)
- Septin3 (septin 3)
- Septin10 (septin 10)
- Septin6 (septin 6)
- Septin8 (septin 8)
- Septin9 (septin 9)
- Septin14 (septin 14)
- Septin11 (septin 11)
